Organism: Arabidopsis thaliana
Source: Gene Ontology annotations
Aspect: molecular function
Evidence codes: IBA biological aspect of ancestor; IEA electronic annotation; IGI genetic interaction; IMP mutant phenotype

Genes annotated directly (4):
- LAG13 (LAG1 longevity assurance-like protein): enables, IGI with LOH1 PMID:21666002; IEA; IBA
- LAG1 (TRAM, LAG1 and CLN8 (TLC) lipid-sensing domain containing protein): enables, IGI with LAG13 PMID:21666002; IEA; IBA
- AT1G26200 (TRAM, LAG1 and CLN8 (TLC) lipid-sensing domain containing protein): enables, IEA
- LOH2 (LAG1 homologue 2): enables, IMP PMID:21666002; IEA; IBA

GO term: sphingosine N-acyltransferase activity
Catalysis of the reaction: acyl-CoA + sphingosine = CoA + N-acylsphingosine.
Identifier: GO:0050291
Synonyms: ceramide synthase activity; dihydroceramide synthase activity
Parent terms: is a acyltransferase activity, transferring groups other than amino-acyl groups
